Relations of Homo sapiens SAMHD1 in curated interaction databases, through Pathway Commons

SAMHD1 interacts with ACE2 (BioGRID) [PMID 36057605]; ACTB (BioGRID) [PMID 25423367]; ADAM7 (BioGRID) [PMID 33961781]; AIP (BioGRID) [PMID 33961781]; AKAP12 (IntAct/BioGRID) [PMID 26496610]; AMBRA1 (BioGRID) [PMID 30166453]; APP (BioGRID) [PMID 21832049]; ARAP3 (BioGRID) [PMID 17314030]; ARMC5 (BioGRID) [PMID 35687106]; ATG5 (BioGRID) [PMID 33024031]; ATP6V1E1 (BioGRID) [PMID 22863883]; B2M (IntAct/BioGRID) [PMID 30833792]; BARD1 (BioGRID) [PMID 22990118]; BIRC3 (BioGRID) [PMID 30948266]; BRD7 (BioGRID) [PMID 30940648]; C3 (BioGRID) [PMID 31797533]; CASP3 (BioGRID) [PMID 35831314]; CCNA1 (BioGRID) [PMID 27815502]; CCNA2 (IntAct/BioGRID) [PMID 24623419, 26186194, 28514442, 29321329, 30068654, 33961781]; CCNF (BioGRID) [PMID 33729478, 36114006]; CCNL2 (BioGRID) [PMID 25532805]; CD81 (BioGRID) [PMID 23463506]; CDK1 (BioGRID) [PMID 24623419, 27815502, 29321329, 30068654]; CDK2 (IntAct/BioGRID) [PMID 24623419, 27815502, 28514442, 33961781]; CFTR (IntAct/BioGRID) [PMID 26618866, 29924966, 36012204].
SAMHD1 interacts with CHMP4C (BioGRID) [PMID 31586073]; CMTR1 (BioGRID) [PMID 30320910]; COPE (BioGRID) [PMID 27684187]; COPS6 (IntAct/BioGRID) [PMID 21145461]; CTDP1 (IntAct/BioGRID) [PMID 31240132]; CUL2 (IntAct/BioGRID) [PMID 21145461]; CUL3 (IntAct/BioGRID) [PMID 21145461, 35563538, 35831314]; CUL4A (DIP/BioGRID) [PMID 21613998, 25423367]; CUL4B (DIP) [PMID 21613998]; CUL5 (IntAct/BioGRID) [PMID 21145461]; DCAF1 (IntAct/DIP/BioGRID) [PMID 21613998, 22362772, 23677995, 24336198, 35803902]; DCPS (BioGRID) [PMID 29478914]; DDA1 (DIP/BioGRID) [PMID 21613998, 37689310]; DDB1 (DIP/BioGRID) [PMID 21613998, 22362772]; DNPEP (BioGRID) [PMID 31797533]; DSG4 (BioGRID) [PMID 33961781]; DSTN (BioGRID) [PMID 31797533]; DUSP10 (BioGRID) [PMID 28675297]; DUSP14 (BioGRID) [PMID 33961781]; DYSF (IntAct/BioGRID) [PMID 23414517]; E2F1 (IntAct) [PMID 34591642]; EEF1A1 (BioGRID) [PMID 25423367]; EEF1G (BioGRID) [PMID 31797533]; EGFR (BioGRID) [PMID 24797263]; EGLN3 (BioGRID) [PMID 26972000].
SAMHD1 interacts with EIF4B (BioGRID) [PMID 22863883]; EIF4G1 (BioGRID) [PMID 24248602]; EZH2 (BioGRID) [PMID 36517590]; FAF1 (BioGRID) [PMID 22863883]; FAM13B (BioGRID) [PMID 25423367]; FAM174A (BioGRID) [PMID 33961781]; FBXO25 (BioGRID) [PMID 23940030]; FBXO32 (BioGRID) [PMID 33462405]; FBXO7 (BioGRID) [PMID 27503909]; FBXW7 (BioGRID) [PMID 33658012]; FGFR3 (IntAct) [PMID 34591642]; GABARAPL1 (IntAct) [PMID 20562859]; GANAB (BioGRID) [PMID 22863883]; GART (BioGRID) [PMID 22863883]; GON4L (BioGRID) [PMID 31797533]; GPATCH4 (IntAct/BioGRID) [PMID 26496610]; GPR45 (BioGRID) [PMID 33961781]; GSK3A (IntAct/BioGRID) [PMID 28514442, 33961781]; GSK3B (IntAct/BioGRID) [PMID 28514442, 33961781]; HDAC2 (BioGRID) [PMID 30737378]; HIF1A (BioGRID) [PMID 27320910]; HIRA (BioGRID) [PMID 27217568]; HNF4A (BIND) [PMID 14988562]; HSCB (IntAct/BioGRID) [PMID 28380382]; HSF5 (IntAct/BioGRID) [PMID 25036637].
SAMHD1 interacts with HSPA8 (BioGRID) [PMID 31797533]; HSPH1 (BioGRID) [PMID 22863883]; INS (BioGRID) [PMID 32457219]; JUP (BioGRID) [PMID 22863883]; KANSL3 (IntAct/BioGRID) [PMID 26496610]; KBTBD4 (BioGRID) [PMID 35379950]; KPNA2 (BioGRID) [PMID 24712655]; KPNB1 (BioGRID) [PMID 23874389]; LCOR (IntAct/BioGRID) [PMID 26496610]; LGALS3BP (IntAct/BioGRID) [PMID 30833792]; LMBR1L (BioGRID) [PMID 31073040]; LRRK2 (IntAct) [PMID 24725412, 31046837]; LTF (BioGRID) [PMID 31797533]; MAP1LC3A (IntAct) [PMID 20562859]; MAP1LC3B (IntAct) [PMID 20562859]; MAP3K13 (BioGRID) [PMID 31186535]; MAP3K14 (IntAct/BioGRID) [PMID 30833792]; MECOM (BioGRID) [PMID 30462309]; MSH6 (BioGRID) [PMID 22863883]; MTCL1 (IntAct/BioGRID) [PMID 26496610]; MTCL2 (IntAct/BioGRID) [PMID 26496610]; NAA10 (IntAct/BioGRID) [PMID 28514442, 33961781]; NAAA (BioGRID) [PMID 33961781]; NARS1 (BioGRID) [PMID 22863883]; NCL (BioGRID) [PMID 31797533].
SAMHD1 interacts with NONO (BioGRID) [PMID 34017080, 35803902]; NRK (BioGRID) [PMID 31797533]; NTRK1 (BioGRID) [PMID 25921289]; OAT (BioGRID) [PMID 31797533]; ONECUT1 (BIND) [PMID 14988562]; OS9 (IntAct/BioGRID) [PMID 30833792]; OSBP (BioGRID) [PMID 22863883]; PAICS (BioGRID) [PMID 31797533]; PARP1 (BioGRID) [PMID 35013556]; PHB1 (BioGRID) [PMID 27025967]; PHLDA3 (IntAct) [PMID 17353931]; PLEKHA4 (BioGRID) [PMID 31091453]; PLOD2 (BioGRID) [PMID 22863883]; POLR3H (BioGRID) [PMID 33961781]; PPIA (BioGRID) [PMID 31797533]; PPP2R1A (IntAct/BioGRID) [PMID 26496610]; PPP2R5E (IntAct/BioGRID) [PMID 26496610]; PRDM16 (BioGRID) [PMID 30462309]; PRKN (BioGRID) [PMID 35256949, 35509820]; PRMT3 (BioGRID) [PMID 22863883]; PRSS50 (BioGRID) [PMID 33961781]; RACGAP1 (IntAct/BioGRID) [PMID 26496610]; RAF1 (BioGRID) [PMID 36244648]; RANBP3 (BioGRID) [PMID 22863883]; RBX1 (BioGRID) [PMID 25423367].
SAMHD1 interacts with RDH13 (IntAct/BioGRID) [PMID 30833792]; RIPK4 (IntAct/BioGRID) [PMID 26972000]; RNF113A (BioGRID) [PMID 35819319]; RNF123 (BioGRID) [PMID 29676528]; RNF2 (BioGRID) [PMID 24457600]; RPL24 (BioGRID) [PMID 22863883]; RSBN1L (IntAct/BioGRID) [PMID 26496610]; SEC23A (BioGRID) [PMID 22863883]; SELENBP1 (BioGRID) [PMID 33961781]; SERPINA1 (BioGRID) [PMID 31797533]; SF1 (IntAct/BioGRID) [PMID 22863883, 26496610]; SKP2 (BioGRID) [PMID 24623419]; SMARCD2 (IntAct/BioGRID) [PMID 26496610]; SNAI1 (BioGRID) [PMID 29331416]; SPICE1 (IntAct/BioGRID) [PMID 26638075]; SPRTN (BioGRID) [PMID 33567341]; STIP1 (BioGRID) [PMID 33239621]; STK38L (IntAct) [PMID 30108113]; STX3 (IntAct/BioGRID) [PMID 26496610]; STYXL1 (BioGRID) [PMID 28675297]; SUGT1 (BioGRID) [PMID 35831314]; SUMO2 (BioGRID) [PMID 32786267]; SUPT5H (BioGRID) [PMID 22863883]; TAGLN (IntAct) [PMID 32774160]; TEX101 (IntAct/BioGRID) [PMID 30097533].
SAMHD1 interacts with TF (BioGRID) [PMID 31797533]; TIFAB (IntAct) [PMID 32101751]; TIPARP (BioGRID) [PMID 35439318]; TIRAP (IntAct/BioGRID) [PMID 21903422]; TMEM25 (BioGRID) [PMID 33961781]; TNIP2 (BioGRID) [PMID 27609421]; TRIM14 (BioGRID) [PMID 29053956]; TRIM21 (BioGRID) [PMID 31797533]; TRIM25 (BioGRID) [PMID 29117863]; TRIM28 (BioGRID) [PMID 29955894]; TRIM67 (BioGRID) [PMID 36215168]; TRMT1 (BioGRID) [PMID 22863883]; TUBA4A (BioGRID) [PMID 31797533]; TUBG1 (BioGRID) [PMID 22863883]; TXNRD1 (BioGRID) [PMID 35831314]; U2AF2 (BioGRID) [PMID 26641092]; UNC93B1 (IntAct/BioGRID) [PMID 30833792]; USP11 (BioGRID) [PMID 33567341]; USP18 (BioGRID) [PMID 30068654]; VCP (BioGRID) [PMID 35562734]; VIM (BioGRID) [PMID 31797533]; VIRMA (BioGRID) [PMID 29507755]; WWOX (BioGRID) [PMID 30619736]; XPO7 (BioGRID) [PMID 22863883]; XRCC5 (BioGRID) [PMID 22863883].
SAMHD1 interacts with XRCC6 (BioGRID) [PMID 22863883]; ZDHHC5 (IntAct) [PMID 31402609]; ZG16B (BioGRID) [PMID 31797533]; ZMAT3 (IntAct/BioGRID) [PMID 26496610]; ZRANB1 (BioGRID) [PMID 35944360].